phosalone
Homo sapiens, DSigDB

Evidence: ChEMBL activity

Targets (1):
- CYP3A4 (cytochrome P450 family 3 subfamily A member 4): Potency 794.3 nM
